# ABplapp

Organism: Caenorhabditis elegans
Source: Alliance of Genome Resources curated wild-type expression

embryonic cell

Genes expressed here (4):
- egl-18 (Putative transcription factor egl-18): (Nematoda Life Stage, in situ reporter) PMID:11532911
- ceh-13 (Homeobox protein ceh-13): (Nematoda Life Stage, immunohistochemistry) PMID:10068646; (Nematoda Life Stage, immunohistochemistry) PMID:9334268
- elt-6 (Transcription factor elt-6): (Nematoda Life Stage, in situ reporter) PMID:11532911
- ten-1 (EGF-like domain-containing protein;Teneurin-1;Tox-GHH domain-containing protein): (Nematoda Life Stage, in situ reporter) PMID:15936327

Identifier: WBbt:0005936
Parent terms: is a embryonic cell
